Compound: PD135417
Species: Homo sapiens
Database: Probes & Drugs

Targets (4):
- JAK1 (Janus kinase 1): covalent; biochemical pActivity 6.19
- JAK3 (Janus kinase 3): covalent; biochemical pActivity 6.79; cellular pActivity 5.76
- TYK2 (tyrosine kinase 2): covalent
- JAK2 (Janus kinase 2): covalent
